fatty acid elongase activity
Drosophila melanogaster, Gene Ontology annotations

Catalysis of the reaction: a very-long-chain acyl-CoA + H+ + malonyl-CoA = a very-long-chain 3-oxoacyl-CoA + CO2 + CoA. This reaction is the first (condensation) step of the four-step fatty acid elongation cycle in the endoplasmic reticulum that extends fatty acids of C-16 or longer with an additional 2-C unit.

Identifier: GO:0009922
Synonyms: elongation of very long chain fatty acids activity; ELOVL; very-long-chain 3-ketoacyl-CoA synthase; very-long-chain 3-oxoacyl-CoA synthase; very-long-chain beta-ketoacyl-CoA synthase
Parent terms: is a acyltransferase activity, transferring groups other than amino-acyl groups
Aspect: molecular function
Evidence codes: IBA biological aspect of ancestor; IDA direct assay; IEA electronic annotation; IGI genetic interaction; IMP mutant phenotype; ISS sequence or structural similarity

Genes annotated directly (20):
- CG33110 (uncharacterized protein): enables, IEA; IBA; ISS PMID:18804373
- eloF (elongase F): enables, IDA PMID:17360514; IEA; IBA; ISS PMID:18804373
- CG31141 (uncharacterized protein): enables, IEA; IBA; ISS PMID:18804373
- CG9459 (uncharacterized protein): enables, IEA; IBA; ISS PMID:18804373
- CG30008 (uncharacterized protein): enables, IEA; IBA; ISS PMID:18804373
- CG16904 (uncharacterized protein): enables, IEA; IBA; ISS PMID:18804373
- CG6660 (uncharacterized protein): enables, IEA; IBA
- sit (stuck in traffic): enables, IEA; IBA; ISS PMID:18804373
- Baldspot (baldspot): enables, IMP PMID:26214738; IEA; IBA; ISS PMID:17666430; 1 more
- CG31522 (uncharacterized protein): enables, IEA; IBA; ISS PMID:18804373
- CG5326 (uncharacterized protein): enables, IEA; IBA; ISS PMID:18804373
- Elo68beta (Elongase 68beta): enables, IEA; IBA; ISS PMID:18804373
- Elovl7 (ELOVL fatty acid elongase 7): enables, IEA; ISS; IBA; ISS PMID:18804373
- CG8534 (uncharacterized protein): enables, IEA; IBA; ISS PMID:18804373
- CG17821 (uncharacterized protein): enables, IEA; IBA; ISS PMID:18804373
- CG9458 (uncharacterized protein): enables, IEA; IBA; ISS PMID:18804373
- CG18609 (uncharacterized protein): enables, IMP PMID:37647401; IEA; IBA; ISS PMID:18804373
- CG31523 (uncharacterized protein): enables, IEA; IBA; ISS PMID:18804373
- bond (james bond): enables, IGI with SGD:S000000630, SGD:S000004364 PMID:18804373; IEA; IBA
- Elo68alpha (Elongase 68alpha): enables, IDA PMID:15975553; IEA; IBA; ISS PMID:18804373
